# DON

Organism: Homo sapiens
Source: Probes & Drugs

Targets (11):
- CTPS1 (CTP synthase 1): inhibitor; covalent
- GGT1 (gamma-glutamyltransferase 1): inhibitor; covalent
- PURF: inhibitor; covalent
- PYRG: inhibitor; covalent
- GLTS: inhibitor; covalent
- GLMS: inhibitor; covalent
- ANSB: inhibitor; covalent
- GLS (glutaminase): inhibitor; covalent
- GLSA1: inhibitor; covalent
- ASNS (asparagine synthetase (glutamine-hydrolyzing)): inhibitor; covalent
- BEX3 (brain expressed X-linked 3): inhibitor; covalent
